Organism: Homo sapiens
Source: ChEA3 tissue library, muscle
Content: genes co-expressed with the factor in samples of this tissue

Co-expressed genes (300):
SLC23A3, KDSR, STXBP1, TPP1, PLBD2, HEBP1, LARP6, CABLES1, CALHM2, CNRIP1, GPR176, MAFIP, NUDT18, NFE2L2, SLC35B3, TOX2, LURAP1L, TULP3, FEZ1, SLC9A1, OSMR, NLRP1, RASSF1, MAPK7, SELENOM,
SLC2A10, SRPRA, TTC7A, ABHD4, SLC35C1, MAN2B1, CDR2, SPATA18, PCDHGA4, SNX33, SLC29A3, CPXM2, ARSA, LTBR, PCDHGA2, FBLN5, GPR137B, RARG, MMP2, TIMP2, MAPK3, TM9SF1, ANXA4, MAN2B2, NPR2,
SSH3, TTC8, RBCK1, PRELID3A, LRP10, CYBRD1, SCPEP1, CLSTN1, RAB32, HDAC7, LGALS3, POM121B, IL15RA, OSCAR, GLMP, NHS, CLIP3, SHFL, MTX1, MTMR11, CERCAM, TFE3, CBLN3, CRTAP, SWAP70,
PIGV, RRAS, PIP5K1C, GSDME, EHD2, AP3S1, S1PR2, ABC13-48559800H2.1, AC011380.8, MXRA8, TBPL1, RP13-582O9.6, SRRM5, AIDA, HS1BP3, RPS6KA2, DAB2, CSTB, TRAM1, SLC25A43, VAT1, AC145212.2, TMEM243, ZDHHC1, MSC,
RAB13, SLC1A5, C1RL, ITM2B, MGAT1, G6PD, ACVR1, C1R, PIANP, TRPV4, LAMP1, DNASE2, PMM1, RECK, TMEM91, TFAP2E, NAALADL1, RP11-1396O13.2, LAPTM4A, LDOC1, TCF21, TAGLN2, VAMP4, NR2F2, GBA1,
SEC63, RNF24, TRADD, CAMK2N1, NUMBL, PXDC1, CTSA, DAP, BASP1, POFUT2, PLSCR4, PPIAP2, CCDC80, BAX, ABHD14B, CTD-2623N2.3, TNFRSF1A, SHROOM1, HPS1, REXO2, RBM43, AGTRAP, LTBP2, EPS8L2, MINK1,
RAB36, EFEMP2, SNX9, MGST1, VKORC1, MMP17, LAYN, SCAMP4, SLC45A1, ATP8B2, MPZL1, IDUA, APOBEC3C, ARF4, FAM114A1, RNH1, RGS10, PCDHGB5, MTX1LP, SLC10A3, PPM1M, RNPEP, STAT6, DENND10, CD99,
ALG2, DEPP1, CYP51A1P2, HRH1, HEXA, TMEM43, RP11-163O19.8, KCND1, AC002310.13, PML, EEF1AKMT3, PCDHGA12, PLEKHO2, SCAMP2, LOX, PPP1R18, C1S, TMEM214, CNOT12, PRRT1, RGS20, RP11-298C3.2, NT5CP1, PRKXP1, BTN2A3P,
AK8, CAPN5, RAB11FIP5, PLD2, LITAF, HGSNAT, FAM167B, RRAGC, C9orf50, ANKRD13C-DT, RALA, ZCCHC13, TCTN3, SLC9D1, AC006539.3, AF277315.13, ADM, GRK5, TGOLN2, KRT8P26, WIPF2, PEPD, CCDC70, GNL1, NAGLU,
RPL28, SEC61A1, BIN2P1, DIPK1A, MFAP4, IKBKG, JOSD1, HIGD1AP1, TSPAN4, FICD, GRN, NR2F1, SGSH, FAM166AP4, RP4-641G12.4, NAGK, MUC1, PXK, SGCE, IGHV4-31, STEAP1, RP1-309K20.6, IGBP1P1, KDELR3, SLC39A13,
COL6A2, TBC1D2B, PSAP, DAXX, EMILIN1, ETHE1, DRAM1, CEMIP, B3GNT9, ATP10D, DPAGT1, SYBU, RP11-460E7.8, PIGT, CORO2B, RHOG, RP11-529A4.7, PCOLCE, ARL4C, NECAP2, RP11-579D7.8, EPAS1, TMEM54, FEM1AP2, YIPF3,
AC009948.7, KDELR1, ABCC1, CYB5R3, TPBG, FTL, SNAPC2, SLC6A9, GPR108, DHRS4L1, FCHSD1, EDEM1, RABAC1, GNAI2, DHRSX, MRGPRF, TSHZ3, NADK, BORCS8-MEF2B, CREBL2, MSANTD3, STX5, SNX18P9, PI4K2A, GNA12

Transcription factor: TBX19 (T-box transcription factor 19)
